microRNA set: Highly expressed in Fibroblast gum fetal
Species: Rattus norvegicus
Database: miEAA, Cellular miRNAome Highly expressed mature

microRNAs (10):
- rno-miR-127-3p
- rno-miR-100-5p
- rno-let-7c-5p
- rno-miR-221-3p
- rno-miR-92a-3p
- rno-miR-191a-5p
- rno-let-7f-5p
- rno-miR-222-3p
- rno-miR-99b-5p
- rno-miR-22-3p
